# MP:0010092 increased circulating magnesium level

Organism: Mus musculus
Source: Enrichr library MGI Mammalian Phenotype 2017
Set type: genes associated with a phenotype

Genes (16):
Akr1b1, Bbs4, Cul3, Cyb561, Dynlrb2, Ints12, Kcne2, Kcnv2, Lonrf3, S100b, Sgms1, Slc12a1, Slc20a2, Slc2a9, Trmt10a, Trrap
